Organism: Mus musculus
Source: Alliance of Genome Resources curated wild-type expression (part 1 of 3)
Aspect: anatomical structure
Further genes annotated only to more specific terms: 5864

Genes expressed here (1488):
- Ip6k1: (TS22, RNA in situ) PMID:14681479
- Negr1: (TS22, RNA in situ) PMID:14681479
- Mettl8: (TS23, RNA in situ) PMID:21267068
- Insm1: (TS22, RNA in situ) PMID:14681479
- Clock: (TS22, RNA in situ) PMID:14681479
- Ptprd: (TS22, RNA in situ) PMID:14681479
- St3gal4: (TS22, RNA in situ) PMID:14681479
- Dlx1: (TS22, RNA in situ) PMID:14681479
- Hkdc1: (TS22, RNA in situ) PMID:14681479
- H2ac19: (TS23, RNA in situ) PMID:21267068
- Cdh6: (TS22, RNA in situ) PMID:14681479
- App: (TS22, RNA in situ) PMID:14681479
- Rnf149 (ring finger protein 149): (TS22, RNA in situ) PMID:14681479
- Polr2b: (TS22, RNA in situ) PMID:14681479
- Hspb8 (heat shock protein family B (small) member 8): (TS22, RNA in situ) PMID:14681479
- Polr3h: (TS22, RNA in situ) PMID:14681479
- Alg8: (TS22, RNA in situ) PMID:14681479
- Acadsb: (TS22, RNA in situ) PMID:14681479
- Axl: (TS23, RNA in situ) PMID:21267068
- Prrx1: (TS22, RNA in situ) PMID:14681479
- Dclk2 (doublecortin-like kinase 2): (TS22, RNA in situ) PMID:14681479
- Zfpm1 (zinc finger protein, multitype 1): (TS22, RNA in situ) PMID:14681479
- Cpt1c: (TS22, RNA in situ) PMID:14681479
- Setmar: (TS22, RNA in situ) PMID:14681479
- Dlx3: (TS22, RNA in situ) PMID:14681479
- Pcsk1n: (TS22, RNA in situ) PMID:14681479
- Comt: (TS22, RNA in situ) PMID:14681479
- Ctnnb1: (TS22, RNA in situ) PMID:14681479
- Lrp6: (TS22, RNA in situ) PMID:14681479
- Spag5: (TS22, RNA in situ) PMID:14681479; (TS22, RNA in situ) PMID:23351521; 1 more
- Arg1: (TS22, RNA in situ) PMID:14681479
- Me3: (TS22, RNA in situ) PMID:14681479
- Sod2: (TS21, RNA in situ) PMID:21710439; (TS22, RNA in situ) PMID:14681479
- Dgkg: (TS22, RNA in situ) PMID:14681479
- Brca1 (breast cancer 1, early onset): (TS22, RNA in situ) PMID:14681479
- Mogs: (TS22, RNA in situ) PMID:14681479
- Copg1: (TS22, RNA in situ) PMID:14681479
- Vax1: (TS22, RNA in situ) PMID:14681479
- Pcsk1: (TS22, RNA in situ) PMID:14681479
- Cfap410: (TS22, RNA in situ) PMID:14681479
- Neo1: (TS22, RNA in situ) PMID:14681479
- Gstz1: (TS22, RNA in situ) PMID:14681479
- Pnmt: (TS22, RNA in situ) PMID:14681479
- Tgfb3: (TS21, immunohistochemistry) PMID:1955457
- Ndufa9: (TS22, RNA in situ) PMID:14681479
- Pou3f1: (TS22, RNA in situ) PMID:14681479
- Cited2: (TS22, RNA in situ) PMID:14681479
- Sephs2 (selenophosphate synthetase 2): (TS22, RNA in situ) PMID:14681479
- Btf3l4: (TS22, RNA in situ) PMID:14681479
- Cyp1b1 (cytochrome P450, family 1, subfamily b, polypeptide 1): (TS22, RNA in situ) PMID:14681479
- Hao1: (TS22, RNA in situ) PMID:14681479
- Tgds: (TS22, RNA in situ) PMID:14681479
- Map2k1: (TS22, RNA in situ) PMID:14681479
- Rpe: (TS22, RNA in situ) PMID:14681479
- Neurog3: (TS22, RNA in situ) PMID:14681479
- Pitx1: (TS22, RNA in situ) PMID:14681479
- Acadm (acyl-Coenzyme A dehydrogenase, medium chain): (TS22, RNA in situ) PMID:14681479
- Msmo1: (TS22, RNA in situ) PMID:14681479
- Abcc9: (TS22, RNA in situ) PMID:14681479
- Tnni3: (TS22, RNA in situ) PMID:14681479
- Gclc: (TS22, RNA in situ) PMID:14681479
- B3gat2: (TS22, RNA in situ) PMID:14681479
- Cox5a: (TS22, RNA in situ) PMID:14681479
- Bmp4 (bone morphogenetic protein 4): (TS22, RNA in situ) PMID:14681479
- Aldh1l1: (TS22, RNA in situ) PMID:14681479
- Gdi2: (TS22, RNA in situ) PMID:14681479
- Tgfbr1: (TS22, RNA in situ) PMID:14681479
- Ndufa6: (TS22, RNA in situ) PMID:14681479
- Phox2a: (TS21, RNA in situ) PMID:7910552; (TS22, RNA in situ) PMID:14681479
- Eno3: (TS22, RNA in situ) PMID:14681479
- Mdh1: (TS22, RNA in situ) PMID:14681479
- Fgf11: (TS22, RNA in situ) PMID:14681479
- Nr2f2: (TS22, RNA in situ) PMID:14681479
- Ogdh: (TS22, RNA in situ) PMID:14681479
- Pld3: (TS22, RNA in situ) PMID:14681479
- Atp1a1: (TS22, RNA in situ) PMID:14681479
- Asb4: (TS22, RNA in situ) PMID:14681479
- St3gal1: (TS22, RNA in situ) PMID:14681479
- Acaa2: (TS22, RNA in situ) PMID:14681479
- Cebpb: (TS22, RNA in situ) PMID:14681479
- Slc25a45: (TS22, RNA in situ) PMID:14681479
- Nsf: (TS22, RNA in situ) PMID:14681479
- Ube4b: (TS22, RNA in situ) PMID:14681479
- Uqcr11: (TS22, RNA in situ) PMID:14681479
- Arhgap11a: (TS22, RNA in situ) PMID:14681479
- Cox5b-ps: (TS22, RNA in situ) PMID:14681479
- Slc27a3: (TS22, RNA in situ) PMID:14681479
- Kifc1: (TS22, RNA in situ) PMID:14681479
- Fth1: (TS22, RNA in situ) PMID:14681479
- Smim11: (TS22, RNA in situ) PMID:14681479
- Pth: (TS26, RNA in situ) PMID:21203493
- Gpam: (TS22, RNA in situ) PMID:14681479
- Galnt9: (TS22, RNA in situ) PMID:14681479
- Ugt1a6b: (TS22, RNA in situ) PMID:14681479
- Ubr4: (TS22, RNA in situ) PMID:14681479
- Fh1: (TS22, RNA in situ) PMID:14681479
- Ak2: (TS22, RNA in situ) PMID:14681479
- Otp: (TS22, RNA in situ) PMID:14681479
- Pomc: (TS22, RNA in situ) PMID:14681479
- Abcd2 (ATP-binding cassette, sub-family D member 2): (TS22, RNA in situ) PMID:14681479
- Acsbg1: (TS22, RNA in situ) PMID:14681479
- Foxi1: (TS22, RNA in situ) PMID:14681479
- Aebp1: (TS22, RNA in situ) PMID:14681479
- Cpt2: (TS22, RNA in situ) PMID:14681479
- Pcdhga9: (TS23, RNA in situ) PMID:21267068
- Ca8: (TS22, RNA in situ) PMID:14681479
- Mars1: (TS22, RNA in situ) PMID:14681479
- Ces1c: (TS22, RNA in situ) PMID:14681479
- Dars2: (TS22, RNA in situ) PMID:14681479
- Atp6v1d (ATPase, H+ transporting, lysosomal V1 subunit D): (TS22, RNA in situ) PMID:14681479
- Lipg: (TS22, RNA in situ) PMID:14681479
- Eloc: (TS23, RNA in situ) PMID:21267068
- Pde4b: (TS22, RNA in situ) PMID:14681479
- Atf5: (TS22, RNA in situ) PMID:14681479
- Mcm2: (TS23, RNA in situ) PMID:21267068
- Tk1: (TS22, RNA in situ) PMID:14681479
- Prdx3: (TS22, RNA in situ) PMID:14681479
- Usp16: (TS22, RNA in situ) PMID:14681479
- Degs1: (TS22, RNA in situ) PMID:14681479
- Mcm5: (TS23, RNA in situ) PMID:21267068; (TS22, RNA in situ) PMID:14681479
- Gpx1: (TS22, RNA in situ) PMID:14681479
- Slc8a1: (TS22, RNA in situ) PMID:14681479
- Gmps: (TS22, RNA in situ) PMID:14681479
- Jade3: (TS22, RNA in situ) PMID:14681479
- Pigp: (TS22, RNA in situ) PMID:14681479
- Fads1 (fatty acid desaturase 1): (TS22, RNA in situ) PMID:14681479
- Ocln: (TS22, RNA in situ) PMID:14681479
- Bckdhb: (TS22, RNA in situ) PMID:14681479
- Cdkn1c (cyclin dependent kinase inhibitor 1C): (TS22, RNA in situ) PMID:14681479
- Gmpr2: (TS22, RNA in situ) PMID:14681479
- Vipr2: (TS22, RNA in situ) PMID:14681479
- Adss2: (TS22, RNA in situ) PMID:14681479
- Atp5f1c: (TS22, RNA in situ) PMID:14681479
- Pde1b (phosphodiesterase 1B, Ca2+-calmodulin dependent): (TS22, RNA in situ) PMID:14681479
- Mageh1: (TS22, RNA in situ) PMID:14681479
- Cyp2j6: (TS22, RNA in situ) PMID:14681479
- Cryzl1 (crystallin zeta like 1): (TS22, RNA in situ) PMID:14681479
- Dzip1: (TS23, RNA in situ) PMID:21267068
- Lix1: (TS22, RNA in situ) PMID:14681479
- Mtmr1: (TS22, RNA in situ) PMID:14681479
- Emilin1: (TS21, RNA in situ) PMID:12475644
- Cars1: (TS22, RNA in situ) PMID:14681479
- Nxn: (TS23, RNA in situ) PMID:21267068
- Melk: (TS22, RNA in situ) PMID:14681479
- Ephb2: (TS22, RNA in situ) PMID:14681479
- Fam114a2: (TS22, RNA in situ) PMID:14681479
- Col1a2: (TS23, RNA in situ) PMID:21267068
- Traf4: (TS22, RNA in situ) PMID:14681479
- Trp53inp1: (TS22, RNA in situ) PMID:14681479
- Prdx2: (TS22, RNA in situ) PMID:14681479
- Cdh2: (TS22, RNA in situ) PMID:14681479
- Pigs: (TS22, RNA in situ) PMID:14681479
- Gabrb2: (TS22, RNA in situ) PMID:14681479
- Parva: (TS22, RNA in situ) PMID:14681479
- Cops2: (TS22, RNA in situ) PMID:14681479
- Pole4: (TS22, RNA in situ) PMID:14681479
- Rad54b: (TS22, RNA in situ) PMID:14681479
- Dnajb9: (TS22, RNA in situ) PMID:14681479
- Gstp1 (glutathione S-transferase, pi 1): (TS22, RNA in situ) PMID:14681479
- Phf2: (TS22, RNA in situ) PMID:14681479
- Tm7sf3: (TS22, RNA in situ) PMID:14681479
- Pgm2l1: (TS22, RNA in situ) PMID:14681479
- Gja1: (TS22, RNA in situ) PMID:14681479
- Jun: (TS22, RNA in situ) PMID:14681479
- Plpp2: (TS22, RNA in situ) PMID:14681479
- Plcd3: (TS22, RNA in situ) PMID:14681479
- Pars2: (TS22, RNA in situ) PMID:14681479
- Ptgds: (TS22, RNA in situ) PMID:14681479
- Cox6c: (TS22, RNA in situ) PMID:14681479
- Cdh8: (TS22, RNA in situ) PMID:14681479
- Pkm: (TS22, RNA in situ) PMID:14681479
- Brwd1 (bromodomain and WD repeat domain containing 1): (TS22, RNA in situ) PMID:14681479
- Mdk: (TS22, RNA in situ) PMID:14681479
- Pglyrp3: (TS22, RNA in situ) PMID:14681479
- Atxn7: (TS23, RNA in situ) PMID:21267068
- Spi1: (TS22, RNA in situ) PMID:14681479
- Pax7: (TS22, RNA in situ) PMID:14681479
- Mtmr6: (TS22, RNA in situ) PMID:14681479
- Cd38: (TS22, RNA in situ) PMID:14681479
- Abcg1: (TS22, RNA in situ) PMID:14681479
- Smpx: (TS22, RNA in situ) PMID:14681479
- Slc26a9: (TS22, RNA in situ) PMID:14681479
- Cpd: (TS22, RNA in situ) PMID:14681479
- Ptprm: (TS23, RNA in situ) PMID:21267068; (TS22, RNA in situ) PMID:14681479
- Slc25a3: (TS22, RNA in situ) PMID:14681479
- Ptpra: (TS21, immunohistochemistry) PMID:8887319; (TS21, RNA in situ) PMID:8887319
- Psat1: (TS22, RNA in situ) PMID:14681479
- Acaca: (TS22, RNA in situ) PMID:14681479
- Zfp423: (TS22, RNA in situ) PMID:14681479
- Cyc1: (TS22, RNA in situ) PMID:14681479
- Sgk3: (TS22, RNA in situ) PMID:14681479
- Gsto2: (TS22, RNA in situ) PMID:14681479
- Phox2b: (TS22, RNA in situ) PMID:14681479
- Bhlhe22: (TS22, RNA in situ) PMID:14681479
- Rrm1: (TS22, RNA in situ) PMID:14681479
- Cask: (TS22, RNA in situ) PMID:14681479
- Btg3: (TS22, RNA in situ) PMID:14681479
- Vldlr: (TS22, RNA in situ) PMID:14681479
- Dctd: (TS22, RNA in situ) PMID:14681479
- Pfkfb3: (TS22, RNA in situ) PMID:14681479
- Il11ra2: (TS23, RNA in situ) PMID:21267068
- Acot2: (TS22, RNA in situ) PMID:14681479
- Ehmt2: (TS22, RNA in situ) PMID:14681479
- Slc16a3 (solute carrier family 16 (monocarboxylic acid transporters), member 3): (TS22, RNA in situ) PMID:14681479
- Gsn: (TS22, RNA in situ) PMID:14681479
- Ntrk3: (TS22, RNA in situ) PMID:14681479
- Pcyox1: (TS22, RNA in situ) PMID:14681479
- Cdh13: (TS22, RNA in situ) PMID:14681479
- Icmt: (TS22, RNA in situ) PMID:14681479
- Mapk3: (TS22, RNA in situ) PMID:14681479
- Zbtb20: (TS22, RNA in situ) PMID:14681479
- Smarca4: (TS22, RNA in situ) PMID:14681479
- Pde8b: (TS22, RNA in situ) PMID:14681479
- Lig1: (TS22, RNA in situ) PMID:14681479
- Il10rb: (TS22, RNA in situ) PMID:14681479
- Ppox: (TS22, RNA in situ) PMID:14681479
- Hsd3b6: (TS22, RNA in situ) PMID:14681479
- Atp1a2: (TS22, RNA in situ) PMID:14681479
- Plcb4 (phospholipase C, beta 4): (TS22, RNA in situ) PMID:14681479
- Cdh10: (TS22, RNA in situ) PMID:14681479
- Fgfr4: (TS22, RNA in situ) PMID:14681479
- Ret (ret proto-oncogene): (TS20, RNA in situ) PMID:12591599
- Nfkb1: (TS22, RNA in situ) PMID:14681479
- Paics: (TS22, RNA in situ) PMID:14681479
- Phpt1: (TS22, RNA in situ) PMID:14681479
- Tead2: (TS23, RNA in situ) PMID:21267068
- Spdef: (TS22, RNA in situ) PMID:14681479
- Wnt9a: (TS22, RNA in situ) PMID:14681479
- B4galt4: (TS22, RNA in situ) PMID:14681479
- Idh2: (TS22, RNA in situ) PMID:14681479
- Pld1: (TS22, RNA in situ) PMID:14681479
- Myb: (TS22, RNA in situ) PMID:14681479
- Sema3c: (TS22, RNA in situ) PMID:14681479
- Actc1: (TS22, RNA in situ) PMID:14681479
- Isl1: (TS22, RNA in situ) PMID:14681479
- Ca12 (carbonic anhydrase 12): (TS22, RNA in situ) PMID:14681479
- Atf6b: (TS22, RNA in situ) PMID:14681479
- Hmgn1: (TS22, RNA in situ) PMID:14681479
- Rara: (TS22, RNA in situ) PMID:14681479
- Hoxb7: (TS20, RNA in situ) PMID:8096483
- Otx2: (TS22, RNA in situ) PMID:14681479
- Hsd3b5 (hydroxy-delta-5-steroid dehydrogenase, 3 beta- and steroid delta-isomerase 5): (TS22, RNA in situ) PMID:14681479
- Slc35f2: (TS22, RNA in situ) PMID:14681479
- Septin7: (TS22, RNA in situ) PMID:14681479
- Ide: (TS22, RNA in situ) PMID:14681479
- Nme3: (TS22, RNA in situ) PMID:14681479
- Sst (somatostatin): (TS22, RNA in situ) PMID:14681479
- Ube3b: (TS22, RNA in situ) PMID:14681479
- Acp1: (TS22, RNA in situ) PMID:14681479
- Aco1: (TS22, RNA in situ) PMID:14681479
- Lrp5: (TS22, RNA in situ) PMID:14681479
- Pfkl: (TS22, RNA in situ) PMID:14681479
- Pck2: (TS22, RNA in situ) PMID:14681479
- Plk1: (TS22, RNA in situ) PMID:14681479
- Mtf2: (TS22, RNA in situ) PMID:14681479
- Pak4: (TS22, RNA in situ) PMID:14681479
- Phgdh: (TS22, RNA in situ) PMID:14681479
- Got2: (TS22, RNA in situ) PMID:14681479
- Glb1: (TS22, RNA in situ) PMID:14681479
- Sh3bgr: (TS22, RNA in situ) PMID:14681479
- Pola2: (TS22, RNA in situ) PMID:14681479
- D16Ertd472e (DNA segment, Chr 16, ERATO Doi 472, expressed): (TS22, RNA in situ) PMID:14681479
- Bdh1: (TS22, RNA in situ) PMID:14681479
- Mfng: (TS22, RNA in situ) PMID:14681479
- Hnf4a: (TS22, RNA in situ) PMID:14681479
- Elk3: (TS22, RNA in situ) PMID:14681479
- Mybbp1a: (TS22, RNA in situ) PMID:14681479
- Gpi1: (TS22, RNA in situ) PMID:14681479
- Hsd3b1: (TS22, RNA in situ) PMID:14681479
- Tlx2: (TS22, RNA in situ) PMID:14681479
- Ube3c: (TS22, RNA in situ) PMID:14681479
- Sfn: (TS22, RNA in situ) PMID:14681479
- Cox4i1: (TS22, RNA in situ) PMID:14681479
- Cox7b: (TS22, RNA in situ) PMID:14681479
- Ndufa10: (TS22, RNA in situ) PMID:14681479
- Impa1 (inositol (myo)-1(or 4)-monophosphatase 1): (TS22, RNA in situ) PMID:14681479
- Acat2: (TS22, RNA in situ) PMID:14681479
- Haus6: (TS22, RNA in situ) PMID:14681479
- Elk1: (TS22, RNA in situ) PMID:14681479
- Acot1: (TS22, RNA in situ) PMID:14681479
- Memo1: (TS22, RNA in situ) PMID:14681479
- Ldha: (TS22, RNA in situ) PMID:14681479
- Rpn2: (TS22, RNA in situ) PMID:14681479
- Rtn2 (reticulon 2 (Z-band associated protein)): (TS22, RNA in situ) PMID:14681479
- Hsd11b1: (TS22, RNA in situ) PMID:14681479
- Runx2: (TS22, RNA in situ) PMID:14681479
- Cyp7b1: (TS22, RNA in situ) PMID:14681479
- Ghrl: (TS22, RNA in situ) PMID:14681479
- Mknk1: (TS22, RNA in situ) PMID:14681479
- Nrcam: (TS22, RNA in situ) PMID:14681479
- Prkar1b: (TS22, RNA in situ) PMID:14681479
- Unc5d: (TS19, RNA in situ) PMID:12351186
- Nedd4: (TS23, RNA in situ) PMID:21267068
- Agpat3: (TS22, RNA in situ) PMID:14681479
- Sema3a: (TS22, RNA in situ) PMID:14681479
- Nek6: (TS22, RNA in situ) PMID:14681479
- Cyb5r1: (TS22, RNA in situ) PMID:14681479
- Galnt18: (TS22, RNA in situ) PMID:14681479
- Hnf1b: (TS22, RNA in situ) PMID:14681479
- Dbt: (TS22, RNA in situ) PMID:14681479
- Fdft1: (TS22, RNA in situ) PMID:14681479
- Col26a1 (collagen, type XXVI, alpha 1): (TS23, RNA in situ) PMID:21267068
- Atic: (TS22, RNA in situ) PMID:14681479
- Sox10: (TS24, knock-in reporter) PMID:23862023; (TS24, RNA in situ) PMID:23862023
- Calm3: (TS22, RNA in situ) PMID:14681479
- Atp6v1c1: (TS22, RNA in situ) PMID:14681479
- Kcnj6: (TS22, RNA in situ) PMID:14681479
- Mtcl3: (TS22, RNA in situ) PMID:14681479
- Entpd3: (TS22, RNA in situ) PMID:14681479
- Nr5a2: (TS22, RNA in situ) PMID:14681479
- Dusp10: (TS22, RNA in situ) PMID:14681479
- Irx2: (TS22, RNA in situ) PMID:14681479
- Nr1d2: (TS22, RNA in situ) PMID:14681479
- Prdx6: (TS22, RNA in situ) PMID:14681479
- Cpt1a: (TS22, RNA in situ) PMID:14681479
- Pdhx (pyruvate dehydrogenase complex, component X): (TS22, RNA in situ) PMID:14681479
- Polr2l: (TS22, RNA in situ) PMID:14681479
- Dpysl3: (TS22, RNA in situ) PMID:14681479
- Fgf9: (TS22, RNA in situ) PMID:14681479
- Aldh1a2: (TS22, RNA in situ) PMID:14681479
- Eno1: (TS22, RNA in situ) PMID:14681479
- Llgl1: (TS22, RNA in situ) PMID:14681479
- Crb1: (TS22, RNA in situ) PMID:14681479
- Agpat2: (TS22, RNA in situ) PMID:14681479
- Csnk2a2: (TS22, RNA in situ) PMID:14681479
- Pigo: (TS22, RNA in situ) PMID:14681479
- Acsl1: (TS22, RNA in situ) PMID:14681479
- Spast: (TS22, RNA in situ) PMID:14681479
- Cntn1: (TS22, RNA in situ) PMID:14681479
- Impdh2: (TS22, RNA in situ) PMID:14681479
- Calm2 (calmodulin 2): (TS22, RNA in situ) PMID:14681479
- Me2: (TS22, RNA in situ) PMID:14681479
- Nek7: (TS22, RNA in situ) PMID:14681479
- Mid2: (TS22, RNA in situ) PMID:14681479
- Pgam2: (TS22, RNA in situ) PMID:14681479
- Dhcr24: (TS22, RNA in situ) PMID:14681479
- Rsph1: (TS22, RNA in situ) PMID:14681479
- Apobec3: (TS22, RNA in situ) PMID:14681479
- Scg2: (TS22, RNA in situ) PMID:14681479
- Scaf4: (TS22, RNA in situ) PMID:14681479
- Pik3r3: (TS22, RNA in situ) PMID:14681479
- Dab1: (TS22, RNA in situ) PMID:14681479
- Sem1 (SEM1, 26S proteasome complex subunit): (TS22, RNA in situ) PMID:14681479
- Ddx5: (TS22, RNA in situ) PMID:14681479
- P3h4: (TS22, RNA in situ) PMID:14681479
- Tars3: (TS22, RNA in situ) PMID:14681479
- Mcm7: (TS22, RNA in situ) PMID:14681479
- Hpgds (hematopoietic prostaglandin D synthase): (TS22, RNA in situ) PMID:14681479
- Tacr3: (TS22, RNA in situ) PMID:14681479
- Hgd: (TS22, RNA in situ) PMID:14681479
- Mmp15: (TS22, RNA in situ) PMID:14681479
- Vdr: (TS22, RNA in situ) PMID:14681479
- Chd2: (TS22, RNA in situ) PMID:14681479
- Acot3: (TS22, RNA in situ) PMID:14681479
- Sgpp1: (TS22, RNA in situ) PMID:14681479
- S100b: (TS22, RNA in situ) PMID:14681479
- Nrk (Nik related kinase): (TS22, RNA in situ) PMID:14681479
- Ncam1: (TS21, RNA in situ) PMID:7910552
- Mlxipl (MLX interacting protein-like): (TS22, RNA in situ) PMID:14681479
- Neurod4: (TS22, RNA in situ) PMID:14681479
- Smpd3: (TS22, RNA in situ) PMID:14681479
- Asah1: (TS22, RNA in situ) PMID:14681479
- Fstl1: (TS23, RNA in situ) PMID:21267068
- Cbfa2t2: (TS22, RNA in situ) PMID:14681479
- Atp5mc1: (TS22, RNA in situ) PMID:14681479
- Aprt: (TS22, RNA in situ) PMID:14681479
- Mthfd2: (TS22, RNA in situ) PMID:14681479
- Ivd: (TS22, RNA in situ) PMID:14681479
- Rcn1: (TS23, RNA in situ) PMID:21267068
- Gpx6: (TS22, RNA in situ) PMID:14681479
- Fgfr2: (TS22, RNA in situ) PMID:14681479
- Twf1: (TS22, RNA in situ) PMID:14681479
- Slbp: (TS23, RNA in situ) PMID:21267068
- Tpi1: (TS22, RNA in situ) PMID:14681479
- Pecr: (TS22, RNA in situ) PMID:14681479
- Med14: (TS22, RNA in situ) PMID:14681479
- Pde5a (phosphodiesterase 5A, cGMP-specific): (TS22, RNA in situ) PMID:14681479
- Dip2a: (TS22, RNA in situ) PMID:14681479
- Rhobtb3: (TS23, RNA in situ) PMID:21267068
- S100a10: (TS22, RNA in situ) PMID:14681479
- Trmt112: (TS21, RNA in situ) PMID:22685353
- Pi4k2a: (TS22, RNA in situ) PMID:14681479
- Polr1d: (TS22, RNA in situ) PMID:14681479
- Cstb: (TS22, RNA in situ) PMID:14681479
- Psph: (TS22, RNA in situ) PMID:14681479
- Vdac2: (TS22, RNA in situ) PMID:14681479
- Hadh: (TS22, RNA in situ) PMID:14681479
- Msn: (TS23, RNA in situ) PMID:21267068
- Frzb: (TS22, RNA in situ) PMID:14681479
- Clybl: (TS22, RNA in situ) PMID:14681479
- Jarid2: (TS22, RNA in situ) PMID:14681479
- Slc45a3: (TS22, RNA in situ) PMID:14681479
- Notch3: (TS22, RNA in situ) PMID:14681479
- Pip5k1a: (TS22, RNA in situ) PMID:14681479
- Bub1: (TS22, RNA in situ) PMID:14681479
- Tgm2: (TS22, RNA in situ) PMID:14681479
- Hadha: (TS22, RNA in situ) PMID:14681479
- Pgd: (TS22, RNA in situ) PMID:14681479
- Atp5pd: (TS22, RNA in situ) PMID:14681479
- Neurod1: (TS22, RNA in situ) PMID:14681479
- Anxa5: (TS23, RNA in situ) PMID:21267068
- Dicer1: (TS22, RNA in situ) PMID:14681479
- Efna5: (TS22, RNA in situ) PMID:14681479
- Ppat: (TS22, RNA in situ) PMID:14681479
- Pcdh9: (TS22, RNA in situ) PMID:14681479
- Nrip1: (TS22, RNA in situ) PMID:14681479
- Vamp2 (vesicle-associated membrane protein 2): (TS22, RNA in situ) PMID:14681479
- Pla2g4a: (TS22, RNA in situ) PMID:14681479
- Fzd8: (TS22, RNA in situ) PMID:14681479
- Glrx2: (TS22, RNA in situ) PMID:14681479
- Slc25a13: (TS21, RNA in situ) PMID:10610724
- Art1 (ADP-ribosyltransferase 1): (TS22, RNA in situ) PMID:14681479
- Hgf (hepatocyte growth factor): (TS22, RNA in situ) PMID:14681479
- Cat: (TS22, RNA in situ) PMID:14681479
- Akr1b8 (aldo-keto reductase family 1, member B8): (TS22, RNA in situ) PMID:14681479
- Anp32a: (TS22, RNA in situ) PMID:14681479
- Adar: (TS22, RNA in situ) PMID:14681479
- Lmo2: (TS22, RNA in situ) PMID:14681479
- Atp6v0b (ATPase, H+ transporting, lysosomal V0 subunit B): (TS22, RNA in situ) PMID:14681479
- Mtpn: (TS22, RNA in situ) PMID:14681479
- Ap2m1 (adaptor-related protein complex 2, mu 1 subunit): (TS22, RNA in situ) PMID:14681479
- Acot4: (TS22, RNA in situ) PMID:14681479
- Gpx8 (glutathione peroxidase 8 (putative)): (TS22, RNA in situ) PMID:14681479; (TS23, RNA in situ) PMID:21267068
- Pomgnt1: (TS22, RNA in situ) PMID:14681479
- Pycr2 (pyrroline-5-carboxylate reductase family, member 2): (TS22, RNA in situ) PMID:14681479
- Mgst1: (TS22, RNA in situ) PMID:14681479
- Pds5b: (TS22, RNA in situ) PMID:14681479
- Fzd6: (TS22, RNA in situ) PMID:14681479
- Kremen1: (TS22, RNA in situ) PMID:14681479
- Pln: (TS22, RNA in situ) PMID:14681479
- Rfx7: (TS22, RNA in situ) PMID:14681479
- Reln: (TS22, RNA in situ) PMID:14681479
- Yars1: (TS22, RNA in situ) PMID:14681479
- Syncrip (synaptotagmin binding, cytoplasmic RNA interacting protein): (TS22, RNA in situ) PMID:14681479
- Zfp36l1: (TS23, RNA in situ) PMID:21267068
- Fgf13: (TS22, RNA in situ) PMID:14681479
- Manba: (TS22, RNA in situ) PMID:14681479
- Stmn3: (TS22, RNA in situ) PMID:14681479
- Cth: (TS22, RNA in situ) PMID:14681479
- Tab2: (TS22, RNA in situ) PMID:14681479
- Npepps: (TS22, RNA in situ) PMID:14681479
- Cpe: (TS22, RNA in situ) PMID:14681479
- Adi1: (TS22, RNA in situ) PMID:14681479
- E2f6: (TS22, RNA in situ) PMID:14681479
- Suclg2: (TS22, RNA in situ) PMID:14681479
- Pcbp3 (poly(rC) binding protein 3): (TS22, RNA in situ) PMID:14681479
- Atp5f1a: (TS22, RNA in situ) PMID:14681479
- Hspb7: (TS22, RNA in situ) PMID:14681479
- Hipk2: (TS22, RNA in situ) PMID:14681479
- Bche: (TS22, RNA in situ) PMID:14681479
- Igfbpl1: (TS22, RNA in situ) PMID:14681479
- Rps6ka2: (TS22, RNA in situ) PMID:14681479
- Hsd17b12: (TS22, RNA in situ) PMID:14681479
- Gstm1: (TS22, RNA in situ) PMID:14681479
- Ces1d: (TS22, RNA in situ) PMID:14681479
- Mif: (TS22, RNA in situ) PMID:14681479
- Polr2a: (TS22, RNA in situ) PMID:14681479
- Prpf40a (pre-mRNA processing factor 40A): (TS22, RNA in situ) PMID:14681479
- Rpp14: (TS22, RNA in situ) PMID:14681479
- Wif1: (TS22, RNA in situ) PMID:14681479
- Mgat2: (TS22, RNA in situ) PMID:14681479
- Chrnb2: (TS22, RNA in situ) PMID:14681479
- Tlx1: (TS21, RT-PCR) PMID:8559142
- Ldhc: (TS22, RNA in situ) PMID:14681479
- Cdh5: (TS22, RNA in situ) PMID:14681479
- Galnt3: (TS22, RNA in situ) PMID:14681479
- Epcam: (TS22, RNA in situ) PMID:14681479
- Galm: (TS22, RNA in situ) PMID:14681479
- Adamts1: (TS26, RNA in situ) PMID:12049787; (TS22, RNA in situ) PMID:14681479
- Pnck (pregnancy upregulated non-ubiquitously expressed CaM kinase): (TS22, RNA in situ) PMID:14681479
- Mxd1: (TS22, RNA in situ) PMID:14681479
- Eno2 (enolase 2, gamma neuronal): (TS22, RNA in situ) PMID:14681479
- Tubb4a: (TS22, RNA in situ) PMID:14681479
- Cyp39a1: (TS22, RNA in situ) PMID:14681479
- Pou3f4: (TS22, RNA in situ) PMID:14681479
- Dazap1: (TS22, RNA in situ) PMID:14681479
- Hmox2: (TS22, RNA in situ) PMID:14681479
- Gsta13: (TS22, RNA in situ) PMID:14681479
- Grhpr (glyoxylate reductase/hydroxypyruvate reductase): (TS22, RNA in situ) PMID:14681479
- Fubp3: (TS22, RNA in situ) PMID:14681479
- Trim9: (TS22, RNA in situ) PMID:14681479
- Gata2: (TS22, RNA in situ) PMID:14681479
- Hes6: (TS22, RNA in situ) PMID:14681479
- Rars1: (TS22, RNA in situ) PMID:14681479
- Gapdh: (TS22, RNA in situ) PMID:14681479
- Fosb: (TS27, immunohistochemistry) PMID:8668344
- Dpyd: (TS22, RNA in situ) PMID:14681479
- Abcc4 (ATP-binding cassette, sub-family C member 4): (TS22, RNA in situ) PMID:14681479
- Dkk4: (TS22, RNA in situ) PMID:14681479
- Pank3: (TS22, RNA in situ) PMID:14681479
- Dusp7: (TS22, RNA in situ) PMID:14681479
- Csl: (TS22, RNA in situ) PMID:14681479
- Asl: (TS22, RNA in situ) PMID:14681479
- Ppcdc: (TS22, RNA in situ) PMID:14681479
- Lap3: (TS22, RNA in situ) PMID:14681479
- Por (cytochrome p450 oxidoreductase): (TS22, RNA in situ) PMID:14681479

Structure: gland
Identifier: EMAPA:18425
Parent terms: is a organ
Child terms with annotated genes: oral region gland (2794); diencephalon gland (46); integumental system gland (1082); hemolymphoid system gland (4208); gut gland (3803); male accessory gland (1256); exocrine gland (3694); eye gland (410); endocrine gland (4163); serous gland (1)
